S-adenosyl-L-methionine-dependent methyltransferase
Homo sapiens, Harmonizome dataset InterPro Predicted Protein Domain Annotations

Link: https://www.ebi.ac.uk/interpro/entry/IPR029063
Set type: protein domain
Association: protein-protein domain associations by sequence similarity to domain signatures
Measurement: association by computational motif search

Genes (120):
ALKBH8 ANTKMT AS3MT ASMT ASMTL ATPSCKMT BCDIN3D BUD23 CAMKMT CARM1 CARNMT1 CIAPIN1 CMTR1 CMTR2 COMT COMTD1 COQ3 COQ5 CSKMT DIMT1 DNMT1 DNMT3A DNMT3B DOT1L ECE2
EEF1AKMT1 EEF1AKMT2 EEF1AKMT3 EEF2KMT ETFBKMT FAM86B1 FAM86B2 FASN FBL FTSJ1 FTSJ3 GAMT GNMT GSTCD HEMK1 HEMK2 HENMT1 HNMT INMT LCMT1 LCMT2 LRTOMT MEPCE METTL1 METTL13
METTL14 METTL15 METTL16 METTL17 METTL18 METTL21A METTL21C METTL22 METTL23 METTL25 METTL25B METTL26 METTL27 METTL2A METTL2B METTL3 METTL4 METTL5 METTL6 METTL9 MRM2 NDUFAF5 NDUFAF7 NNMT NOP2
NSUN2 NSUN3 NSUN4 NSUN5 NSUN6 NTMT1 NTMT2 PCMT1 PCMTD1 PCMTD2 PNMT PRMT1 PRMT2 PRMT3 PRMT5 PRMT6 PRMT7 PRMT8 PRMT9 RNMT RRP8 SAMTOR SMS SRM TFB1M
TFB2M TGS1 THUMPD2 THUMPD3 TMT1A TMT1B TPMT TRDMT1 TRMT1 TRMT11 TRMT1L TRMT2A TRMT2B TRMT44 TRMT5 TRMT61A TRMT61B TRMT9B TYW2 VCPKMT
